Calvarial hyperostosis
Homo sapiens, Enrichr library Rare Diseases AutoRIF ARCHS4 Predictions

Set type: genes associated with a disease
Resource: https://amp.pharm.mssm.edu/geneshot/

Genes (200):
ABCD1, ABHD17A, ACADVL, ACSL5, ACTN4, ADAM15, AGPAT2, AKT1, AKT1S1, ANAPC2, ANO9, ANPEP, ANXA11, APH1A, ARAP1, ARFGAP1, ARHGEF16, ATXN2L, B3GNT3, BAG6, BCAR1, BCL3, BCL9L, BSG, C1orf115,
CANT1, CAPN1, CAPN15, CAPNS1, CDX2, CENPB, CERS2, CES2, CHMP4B, CIC, CLCN7, CLPTM1, CLRN3, CLTB, CLUH, CORO1B, CTDNEP1, CTDSP1, DGAT1, DGKQ, DNM2, DPP7, EFHD2, EHBP1L1, ELMO3,
EML3, ENGASE, EPAS1, EPS8L2, EPS8L3, ERF, ESRRA, FBRS, FBRSL1, FBXW5, FCGRT, FLII, FURIN, GAA, GAK, GNA11, GNAI2, GNB2, GRINA, GRK2, GRN, HDAC7, IL13RA1, INF2, INO80E,
INPPL1, INTS1, IRAK1, ISY1-RAB43, JUP, KCNQ1, KHNYN, KIAA2013, KLF16, LASP1, LENG8, LGALS3BP, LGALS4, LMF2, LRP10, LSR, MAFK, MALL, MAP3K11, MAPKAPK2, MED15, MGAT1, MGAT4B, MICALL2, MINK1,
MISP, MLLT6, MOGAT2, MOGS, MST1R, MVP, MXD4, MYH14, MYO1C, NAGLU, NBL1, NCOR2, NELFB, NHERF2, NHSL3, NOP53, NUCB1, OGFR, P4HB, PACS1, PCNX3, PGAP6, PIEZO1, PKN1, PLCB3,
PLXNB2, PLXND1, PNPLA2, PNPLA6, POR, PPP1R12C, PPP6R1, PRKACA, PRKCSH, PTPRH, PXN, RAB1B, RAB35, RAB5C, REPIN1, REXO1, RPL28, RPS6KA4, RRBP1, RUSF1, RXRA, SART1, SBNO2, SCAF1, SCAMP2,
SCARB1, SDF4, SELENOP, SEPTIN9, SH3BP1, SLC12A7, SLC2A4RG, SLC38A10, SLC39A7, SLC4A2, SPINT1, SREBF1, SSH3, ST14, STAT6, STXBP2, SUN2, SURF4, SZRD1, TAOK2, TCIRG1, TFE3, TLE5, TMBIM1, TMED9,
TMEM127, TMEM214, TMEM259, TMEM54, TNFRSF14, TNFRSF1A, TNRC18, TOR4A, TPCN1, TRAF7, TRIM8, TYK2, U2AF2, UPF1, USF2, VASP, VIL1, VIPR1, WDR1, WDR81, WDTC1, ZDHHC5, ZNF787, ZNF865, ZYX
